Organism: Homo sapiens
Source: Probes & Drugs

Targets (7):
- DNMT1 (DNA methyltransferase 1): cellular pActivity 5.8
- DNMT3A (DNA methyltransferase 3 alpha): cellular pActivity 6.3
- DNMT3L (DNA methyltransferase 3 like): cellular pActivity 6.3
- IDO1 (indoleamine 2,3-dioxygenase 1): biochemical pActivity 6.55
- MAOA (monoamine oxidase A): biochemical pActivity 5.7
- MTCA2: cellular pActivity 5.92
- RHODESAIN: covalent

Compound: Phygon
